GO term: tryptophan synthase activity
Species: Candidozyma auris
Database: Gene Ontology annotations
Description: Catalysis of the reaction: L-serine + (1S,2R)-1-C-(indol-3-yl)glycerol 3-phosphate = L-tryptophan + glyceraldehyde 3-phosphate + H2O.
Identifier: GO:0004834
Parent terms: is a hydro-lyase activity
Aspect: molecular function
Evidence codes: IEA electronic annotation

Genes annotated directly (1):
- CJI97_003424: enables, IEA
